# tap1

Organism: Homo sapiens
Source: Harmonizome dataset GeneRIF Biological Term Annotations
Set type: biological term
Association: gene-biological term associations from literature-supported statements describing functions of genes
Measurement: association by literature curation

transporter 1, ATP-binding cassette, sub-family B (MDR/TAP). The membrane-associated protein encoded by this gene is a member of the superfamily of ATP-binding cassette (ABC) transporters. ABC proteins transport various molecules across extra- and intra-cellular membranes. ABC genes are divided into seven distinct subfamilies (ABC1, MDR/TAP, MRP, ALD, OABP, GCN20, White). This protein is a member of the MDR/TAP subfamily. Members of the MDR/TAP subfamily are involved in multidrug resistance. The protein encoded by this gene is involved in the pumping of degraded cytosolic peptides across the endoplasmic reticulum into the membrane-bound compartment where class I molecules assemble. Mutations in this gene may be associated with ankylosing spondylitis, insulin-dependent diabetes mellitus, and celiac disease. Two transcript variants encoding different isoforms have been found for this gene. [provided by RefSeq, May 2014] (NCBI Entrez Gene Database, 6890)

Genes (20):
- PSMB5 (proteasome 20S subunit beta 5)
- MIR346 (microRNA 346)
- RAF1 (Raf-1 proto-oncogene, serine/threonine kinase)
- ERAP1 (endoplasmic reticulum aminopeptidase 1)
- TLR9 (toll like receptor 9)
- MAPK1 (mitogen-activated protein kinase 1)
- IL12A (interleukin 12A)
- TAP2 (transporter 2, ATP binding cassette subfamily B member)
- TLR2 (toll like receptor 2)
- IFNG (interferon gamma)
- PDIA3 (protein disulfide isomerase family A member 3)
- STAT1 (signal transducer and activator of transcription 1)
- TP53 (tumor protein p53)
- TAPBPL (TAP binding protein like)
- CANX (calnexin)
- XBP1 (X-box binding protein 1)
- ABCB1 (ATP binding cassette subfamily B member 1)
- TAP1 (transporter 1, ATP binding cassette subfamily B member)
- PSMB8 (proteasome 20S subunit beta 8)
- IRF1 (interferon regulatory factor 1)
